# 2',4'-Dihydroxychalcone

Organism: Homo sapiens
Source: DSigDB
Evidence: PubChem bioassay activity

Targets (4):
- VDR (vitamin D receptor): Potency 25.1189 uM
- TDP1 (tyrosyl-DNA phosphodiesterase 1): Potency 16.3601 uM
- HPGD (15-hydroxyprostaglandin dehydrogenase): Potency 15.8489 uM
- ALOX15 (arachidonate 15-lipoxygenase): Potency 19.9526 uM
